# snRNP binding

Organism: Drosophila melanogaster
Source: Gene Ontology annotations
Aspect: molecular function
Evidence codes: IBA biological aspect of ancestor; IPI physical interaction

Binding to a small nuclear ribonucleoprotein particle.

Genes annotated directly (2):
- ecd (ecdysoneless): enables, IPI with Prp8 PMID:24722212; IPI with CG12320 PMID:24722212
- SmB (Small ribonucleoprotein particle protein SmB): enables, IBA

Further genes annotated to more specific terms (3):
- Caper (caper)
- barc (barricade)
- Arglu1 (Arginine and glutamate rich 1)

Identifier: GO:0070990
Parent terms: is a ribonucleoprotein complex binding
Child terms with annotated genes: U1 snRNP binding (2); U2 snRNP binding (1)
